# hiv-infection/aids

Organism: Homo sapiens
Source: Enrichr library DisGeNET
Set type: genes associated with a disease
Resource: https://www.disgenet.org

Genes (68):
SLC35A2, UGT1A, IL10, ACKR1, PSORS1C1, MTDH, MIR146B, ABCB1, ADA, ERVK-8, HLA-C, NTT, SLC25A21, CCR5, CXCR4, SLC7A9, CXCL12, AGRP, APOE, UNG, ERVK-25, DDX39B, KIR3DS1, BST2, ABCG2,
ERVK-10, HERC5, CCL4, TNF, MIR150, SLC6A4, UGT2B7, MICB, ERVW-4, CYP2B6, ITIH4, ERVK-20, CCL5, IL12B, C1QL1, CX3CR1, GCLC, ERVW-1, CREB1, LINC01194, ARTN, CCL4L2, ERVK-9, NEAT1, ERVK-7,
ODC1, ERVK-18, CCNO, PRF1, DDX39A, CRH, CCL3L1, NELFE, TBC1D9, ABCC4, ERVK-19, ABCC10, MBL2, ERVK-21, CCL4L1, ERVK-24, HLA-B, BED
